Set: GOBP_MULTICELLULAR_ORGANISMAL_LEVEL_IRON_ION_HOMEOSTASIS
Species: Homo sapiens
Database: MSigDB 2026.2.Hs, GO biological process
Description: multicellular organismal-level iron ion homeostasis
Exact source: GO:0060586

Members (16):
BMP6, CYBRD1, HAMP, HEPH, HFE, HJV, HMOX1, NEO1, PICALM, SLC11A1, SLC11A2, SLC40A1, TF, TFR2, TFRC, TMPRSS6
